PYCR1 (Homo sapiens): relations recorded in curated interaction databases

PYCR1 interacts with AARS2 (BioGRID) [PMID 34079125]; ACAD9 (BioGRID) [PMID 32877691]; AIFM1 (IntAct/BioGRID) [PMID 29568061]; ALDH4A1 (BioGRID) [PMID 33961781]; ANAPC16 (BioGRID) [PMID 35271311]; ANAPC2 (BioGRID) [PMID 35271311]; ANAPC4 (BioGRID) [PMID 35271311]; ANLN (BioGRID) [PMID 31586073]; ANPEP (BioGRID) [PMID 35831314]; ARHGAP26 (IntAct/BioGRID) [PMID 32203420]; ARMC1 (BioGRID) [PMID 35831314]; ARMC6 (IntAct/BioGRID) [PMID 26496610]; ASCC3 (IntAct/BioGRID) [PMID 30021884]; ATF1 (BioGRID) [PMID 25192599]; ATG16L1 (BioGRID) [PMID 30196744]; AUH (BioGRID) [PMID 32877691]; AURKAIP1 (IntAct/BioGRID) [PMID 29568061]; BAG3 (BioGRID) [PMID 23824909]; BAP1 (BioGRID) [PMID 35446349]; BCL2L14 (IntAct) [PMID 30833792]; BIRC3 (BioGRID) [PMID 30948266]; BMI1 (BioGRID) [PMID 24457600]; BNIPL (BioGRID) [PMID 21988832]; BRCA1 (BioGRID) [PMID 34591612]; C1QBP (BioGRID) [PMID 32877691].
PYCR1 interacts with C8orf82 (BioGRID) [PMID 32877691]; CCDC47 (BioGRID) [PMID 26344197]; CCDC90B (BioGRID) [PMID 32877691]; CD274 (BioGRID) [PMID 32941674]; CD46 (BioGRID) [PMID 35831314]; CDC16 (IntAct/BioGRID) [PMID 26496610]; CDC23 (BioGRID) [PMID 35271311]; CDK2AP2 (IntAct/BioGRID) [PMID 21900206]; CEP162 (IntAct/BioGRID) [PMID 26638075]; CFTR (IntAct) [PMID 36012204]; CHCHD1 (BioGRID) [PMID 32877691]; CIT (BioGRID) [PMID 31586073]; CLEC16A (BioGRID) [PMID 36538041]; CLPP (BioGRID) [PMID 31056398, 31536960, 32628020]; COL11A1 (BioGRID) [PMID 31536960]; COP1 (BioGRID) [PMID 37689310]; COX14 (IntAct/BioGRID) [PMID 29568061]; COX4I1 (IntAct/BioGRID) [PMID 29568061, 34079125]; COX8A (BioGRID) [PMID 34079125]; CREBBP (BioGRID) [PMID 31108370]; CRYZ (BioGRID) [PMID 32877691]; CS (BioGRID) [PMID 32877691, 34079125]; CUL3 (IntAct/BioGRID) [PMID 21145461]; DAB2 (BioGRID) [PMID 22323290]; DAP3 (IntAct/BioGRID) [PMID 26496610].
PYCR1 interacts with DDX28 (BioGRID) [PMID 32877691]; DEPDC1B (BioGRID) [PMID 32203420]; DHX30 (BioGRID) [PMID 32877691]; DNAJC15 (BioGRID) [PMID 33957083]; DUSP14 (IntAct/BioGRID) [PMID 27880917, 28675297]; E2F4 (BioGRID) [PMID 35253629]; EFTUD2 (BioGRID) [PMID 28515276]; EIF4A1 (BioGRID) [PMID 35271311]; ELAC2 (BioGRID) [PMID 35831314]; EXD2 (BioGRID) [PMID 32877691]; EZH2 (BioGRID) [PMID 36517590]; FASTKD2 (BioGRID) [PMID 32877691]; FASTKD3 (IntAct/BioGRID) [PMID 20869947, 32877691]; FASTKD5 (BioGRID) [PMID 32877691]; FBXW7 (BioGRID) [PMID 33658012]; FGFR3 (IntAct/BioGRID) [PMID 35384245]; FHIP1B (IntAct) [PMID 34882091]; FHIP2B (IntAct) [PMID 34882091]; FUS (BioGRID) [PMID 25192599]; FXR1 (IntAct/BioGRID) [PMID 21653829]; FZR1 (BioGRID) [PMID 33306668]; G3BP1 (BioGRID) [PMID 26777405]; GATA4 (BioGRID) [PMID 35182466]; GATD3 (BioGRID) [PMID 32877691]; GFM1 (BioGRID) [PMID 32877691].
PYCR1 interacts with GFM2 (BioGRID) [PMID 32877691]; GNB2 (BioGRID) [PMID 37689310]; GRSF1 (BioGRID) [PMID 29395067, 32877691]; GTPBP3 (BioGRID) [PMID 33961781]; HDLBP (BioGRID) [PMID 36244648]; HINT2 (BioGRID) [PMID 32877691]; HNRNPD (BioGRID) [PMID 15231747]; HNRNPH1 (BioGRID) [PMID 35271311]; HNRNPH2 (IntAct/BioGRID) [PMID 26496610]; HSCB (BioGRID) [PMID 33957083]; HSPA8 (BioGRID) [PMID 32687490]; HSPA9 (BioGRID) [PMID 33957083, 33961781]; HSPD1 (IntAct/BioGRID) [PMID 29568061]; HTRA2 (IntAct/BioGRID) [PMID 31617661]; IDH3A (BioGRID) [PMID 31536960]; IFIT3 (IntAct/BioGRID) [PMID 30833792]; IMMP1L (IntAct/BioGRID) [PMID 31617661]; IMMP2L (IntAct/BioGRID) [PMID 31617661]; ITGA4 (BioGRID) [PMID 22623428]; JUN (IntAct) [PMID 25609649]; KIF14 (BioGRID) [PMID 31586073]; KIF23 (BioGRID) [PMID 31586073]; KLHDC10 (IntAct/BioGRID) [PMID 26186194, 28514442, 33961781]; LACTB (IntAct/BioGRID) [PMID 31617661]; LCA5 (IntAct/BioGRID) [PMID 26638075].
PYCR1 interacts with LONP1 (BioGRID) [PMID 32877691]; LRPPRC (BioGRID) [PMID 32877691]; LRRK2 (IntAct) [PMID 24725412]; MAPT (IntAct) [PMID 35063084]; MAX (BIND) [PMID 12808131]; MCU (BioGRID) [PMID 32877691]; MCUB (BioGRID) [PMID 32877691]; MCUR1 (BioGRID) [PMID 32877691]; MDC1 (BioGRID) [PMID 22990118]; MDH2 (BioGRID) [PMID 32877691]; ME2 (BioGRID) [PMID 31536960]; METTL15 (BioGRID) [PMID 32877691, 33961781]; METTL17 (BioGRID) [PMID 32877691]; MGST3 (IntAct) [PMID 29568061]; MICALL2 (BioGRID) [PMID 36307841]; MIPEP (BioGRID) [PMID 33961781]; MRM1 (BioGRID) [PMID 29568061]; MRPL11 (BioGRID) [PMID 32877691]; MRPL58 (BioGRID) [PMID 32877691]; MRPS12 (BioGRID) [PMID 32877691]; MRPS26 (BioGRID) [PMID 32877691]; MRRF (BioGRID) [PMID 32877691]; MTFMT (BioGRID) [PMID 32877691]; MTG2 (BioGRID) [PMID 32877691]; MTIF2 (BioGRID) [PMID 32877691, 33961781].
PYCR1 interacts with MTIF3 (BioGRID) [PMID 32877691]; MTNAP1 (BioGRID) [PMID 32877691]; MTRES1 (BioGRID) [PMID 32877691]; MTRF1 (BioGRID) [PMID 32877691]; MTRF1L (BioGRID) [PMID 32877691]; MTRFR (BioGRID) [PMID 32877691]; MYC (BIND/BioGRID) [PMID 12808131, 29467282, 36424410]; MYO10 (BioGRID) [PMID 36861887]; NGRN (BioGRID) [PMID 32877691]; NPTN (BioGRID) [PMID 33961781]; NR2C2 (BioGRID) [PMID 30463901]; NR3C1 (BioGRID) [PMID 31182584, 35124280]; NT5C3A (IntAct) [PMID 30833792]; NTRK1 (BioGRID) [PMID 25921289]; NUDT21 (IntAct/BioGRID) [PMID 21900206]; NUDT5 (IntAct/BioGRID) [PMID 26186194, 28514442, 33961781]; OTC (BioGRID) [PMID 32877691]; PAFAH1B1 (BioGRID) [PMID 37689310]; PAICS (BioGRID) [PMID 31536960]; PARK7 (IntAct) [PMID 23743200]; PARL (IntAct/BioGRID) [PMID 31617661]; PDHA1 (IntAct/BioGRID) [PMID 29128334, 34079125]; PDK1 (IntAct/BioGRID) [PMID 29568061]; PEBP1 (IntAct/BioGRID) [PMID 31980649]; PIH1D1 (BioGRID) [PMID 28515276].
PYCR1 interacts with PMPCA (BioGRID) [PMID 32877691]; PMPCB (BioGRID) [PMID 32877691]; POTEF (BioGRID) [PMID 33961781]; PRDX4 (BioGRID) [PMID 31536960]; PRKAR1A (IntAct/BioGRID) [PMID 31980649]; PRKN (BioGRID) [PMID 35256949, 35509820]; PRORP (BioGRID) [PMID 33961781]; PXN (IntAct/BioGRID) [PMID 31980649]; PYCR2 (IntAct/BioGRID) [PMID 26186194, 26344197, 28514442, 31536960, 33961781]; PYCR3 (IntAct/BioGRID) [PMID 26186194, 28514442, 33961781]; RAF1 (BioGRID) [PMID 36244648]; RCN2 (BioGRID) [PMID 31536960]; RECQL4 (BioGRID) [PMID 29229926]; RHOG (BioGRID) [PMID 31871319]; RMND1 (BioGRID) [PMID 32877691]; RNF2 (BioGRID) [PMID 24457600]; RPN2 (BioGRID) [PMID 36168628]; RPUSD3 (BioGRID) [PMID 32877691]; RPUSD4 (BioGRID) [PMID 32877691]; SCO1 (IntAct/BioGRID) [PMID 29568061]; SEPHS1 (BioGRID) [PMID 35831314]; SETD1A (BioGRID) [PMID 31076518]; SFXN1 (IntAct/BioGRID) [PMID 29568061]; SH2D3C (IntAct/BioGRID) [PMID 31980649]; SIRT3 (BioGRID) [PMID 31108370].
PYCR1 interacts with SIRT4 (IntAct) [PMID 25525879]; SLIRP (BioGRID) [PMID 32877691]; SMU1 (BioGRID) [PMID 37689310]; SOAT1 (IntAct/BioGRID) [PMID 29128334]; SSBP1 (BioGRID) [PMID 32877691]; STIP1 (BioGRID) [PMID 33239621]; SURF1 (BioGRID) [PMID 32877691]; SUZ12 (BioGRID) [PMID 24457600]; SYDE1 (IntAct/BioGRID) [PMID 32203420]; TACO1 (BioGRID) [PMID 32877691]; TAGLN (IntAct) [PMID 32774160]; TBRG4 (BioGRID) [PMID 32877691]; TBX5 (BioGRID) [PMID 35182466]; TEFM (BioGRID) [PMID 32877691]; TFAM (BioGRID) [PMID 32877691]; TLE2 (BioGRID) [PMID 37689310]; TNFRSF10A (IntAct) [PMID 30833792]; TNIP2 (BioGRID) [PMID 27609421]; TNPO2 (IntAct/BioGRID) [PMID 32296183]; TRAP1 (BioGRID) [PMID 34079125]; TRIM14 (BioGRID) [PMID 29053956]; TRIM67 (BioGRID) [PMID 36215168]; TRMT61B (IntAct/BioGRID) [PMID 29568061]; TRUB2 (BioGRID) [PMID 32877691]; TSFM (BioGRID) [PMID 32877691].
PYCR1 interacts with TUBGCP4 (IntAct/BioGRID) [PMID 24981860]; UBE2O (BioGRID) [PMID 36273042]; UCHL3 (BioGRID) [PMID 30559450]; USP9Y (BioGRID) [PMID 33961781]; VCAM1 (IntAct) [PMID 22623428]; VIRMA (BioGRID) [PMID 29507755]; VWA8 (BioGRID) [PMID 32877691]; ZC3H18 (BioGRID) [PMID 29298432]; ZDHHC5 (IntAct) [PMID 31402609]; ZHX1-C8orf76 (BioGRID) [PMID 33961781]; ZRANB1 (BioGRID) [PMID 35944360].